Organism: Homo sapiens
Source: ChEA3, Enrichr query co-occurrence library
Content: the 300 genes that most often appear with the factor in gene lists submitted for enrichment analysis

Co-occurring genes (297):
EPRS1 NCOA3 HNRNPU MATR3 HSPA8 MRPS7 HSP90AA1 DHX9 NUCLEOLIN SF3B1 HNRNPA2B1 HSP90AB1 DHX15 HNRNPC SMARCA5 KPNB1 NPM1 HNRNPM BCLAF1 POLR1B SERBP1 TOP1 HNRNPK DDX5 SRSF1
PARP1 SFPQ HSPA9 EIF6 SYNCRIP HSPA5 DDX21 TRIM28 PABPC1 YWHAZ TMPO HSP90B1 CLTC HSPA4 SRSF7 SMC3 YBX1 DDX3X HNRNPH1 DDR2 TUBB2A MRPS12 DDX17 TPR SF3B3
HSPD1 G3BP1 TOP2A SRSF3 ILF3 XPO1 CSE1L GTPBP4 SMC1A PRPF19 PSMA7 ACTB RBM39 EEF1A1 NOP58 HNRNPR RANBP2 VCP CCT3 NONO RAD21 CCT6A DNAJA1 CCT5 CHD4
ILF2 HSPH1 CCT4 G3BP2 EEF2 PRPF8 CCT2 PCNA MYH9 RBBP4 RBM25 XRCC5 TCP1 AURKB SMC4 DEK MCM4 NOP56 SRSF2 HNRNPF XRN2 CAND1 TRAF3 PCBP1 SET
POLR1G HNRNPD YWHAE KPNA2 MSH6 EIF2S2 THRAP3 RSL1D1 CCT8 DDX1 PNN IPO7 PTBP1 ENO1 HNRNPA1 RAN VIM CANX PKM FUBP1 MCM6 GAPDH HNRNPL EIF4A3 KHSRP
MCM3 CAPRIN1 RPS3 HNRNPA3 CKAP5 YWHAQ ATP5F1A SF3B2 POLR1A SMC2 BUB3 EIF2S1 XRCC6 SSRP1 FXR1 RPS6 HDAC2 MCM7 ZFR DDX46 CTNNB1 SRRM2 U2SURP NAP1L1 PRPF40A
SSB FUS CALR HNRNPAB EIF4A1 RPL31 PPP1CB KIF5B KHDRBS1 GNPDA1 RPS2 SMARCC1 PSMD1 HMGB1 EIF5 DARS1 DYNC1H1 HOOK2 CEBPZ LMNB1 NIPBL INSL6 PSMC2 DDX6 CTDSP2
CDK1 RPL5 UBTF LUC7L3 SNRPD2 RPS14 EIF5B SLC19A1 PCBP2 PRKDC TFRC HMGB2 DKC1 ELAVL1 CSDE1 POLR2B TRA2B YWHAG SNRNP200 EIF4G2 NUDT21 LRIG1 THOC2 TOP2B SRRM1
TARDBP CCT7 POLR2A RPLP0 MCM5 COPB2 SNRPD3 SNW1 STIP1 RPL7 CUL3 HNRNPDL RPL4 SPTBN1 DDX18 ARF4 LRPPRC SRSF10 RUVBL1 LDHA MAPK1 EFTUD2 GNL3 PSMC3 ATP2A2
EIF4G1 SF3A1 RPL3 ETF1 SMARCA4 PSMD12 PSMC5 IMMT ACTR2 RPL10A YWHAB MKI67 CPSF6 FEN1 RUVBL2 IQGAP1 STAT3 COPB1 ALDOA DNMT1 RPS9 LARP1 MTDH VDAC1 NUP153
ACTR3 ACTL6A LMNA RPS13 SRSF6 PSIP1 SF3A3 RANGAP1 DDB1 U2AF2 PGK1 PUF60 PRP4K RPS5 AHNAK CBX3 RPL6 UBC TARS1 ATP1A1 ATRX ACLY BZW1 FLNB ATP5F1B
RPN1 RPL14 PPP1R12A IARS1 SON GTF2I MRPL13 RBMX PITRM1 PRNP MTREX RPS24 RAD50 RACK1 ABCF1 COPA RAD23B BAZ1B RPL8 RPL27A STAG2 RBM14

Transcription factor: CDC5L (cell division cycle 5 like)
